# Adrenal medulla cancer

Organism: Homo sapiens
Source: Enrichr library Rare Diseases AutoRIF Gene Lists
Set type: genes associated with a disease
Resource: https://amp.pharm.mssm.edu/geneshot/

Genes (125):
ACCS, ADCYAP1R1, ADM, ADRA2A, ALK, AMH, ANG, ARHGEF1, AVP, BAD, BAX, BDNF, BMPR2, BRAF, C6, CA2, CALB2, CALCRL, CASP3, CCK, CD34, CD44, CDC42, CDKN1B, CDKN1C,
CDKN2A, CDKN2C, CEACAM5, CGA, CHGA, CHGB, CNP, CNTF, CRH, CTNNB1, CYP11B1, CYP11B2, CYP17A1, DBH, ECD, EPAS1, ERBB2, FARP1, FAS, FOS, GAN, GAPDH, GDNF, GLA, GNAS,
HCRT, HIF1A, HP, IGF1R, IGF2, L1CAM, MAL, MAOB, MAZ, MEN1, MKI67, MLANA, MTOR, MYC, MYCN, NF1, NF2, NGF, NGFR, NODAL, NOTCH1, NPY, NR5A1, NRTN, NTS,
OAT, PCNA, PGLS, PHOX2A, PHOX2B, PNMT, POLE, POMC, PRKAR1A, PRKN, PRL, PTEN, PTGS2, PTH, PTHLH, PTPRF, RAB3A, RAB3C, RAC1, RAMP2, RB1, RET, RHO, SDHA, SDHAF2,
SDHB, SDHC, SDHD, SLC6A2, SMS, SP1, SRC, SSTR1, SSTR2, SSTR4, SSTR5, STMN1, THBS1, TMEM127, TNF, TP53, TRH, TYR, UCN, UCN3, UTS2R, VHL, VIP, VIPR1, VIPR2
